Organism: Homo sapiens
Source: ChEA3 tissue library, breast
Content: genes co-expressed with the factor in samples of this tissue

Co-expressed genes (300):
C4orf36 CA5A TOGARAM2 MCF2L2 ZNF670-ZNF695 PCDHA4 MYLK3 KIR3DX1 ACBD7 KLRD1 RP11-169L17.3 TPH2 OLA1P3 RP5-1000K24.2 DPY19L2P2 RP11-74M13.4 FGF13 OR7E94P CDKL5 RP11-455G16.1 ALG11 ATP10B TCAF2 HERC2P8 GALR1
ZNF445 HERC2P5 GADL1 CCDC125 STK33 AL023806.1 ORC4 RPS6KA5 OPHN1 RP11-308D16.2 CYB5R5 CRYBB2P1 EYS PPP5D1P GNRHR2 ACOT11 CAPS2 ASB3 MTO1 GSG1 AC008072.1 TMEM212 RP11-10O17.1 C4BPB ZNF506
PARP15 CFAP69 WDPCP CCDC122 ABCC9 ZNF519 CCT6B CCDC30 CYB5R4 INO80C L2HGDH CFAP92 MED9 SULT1B1 HTN1 RP11-153M7.3 GLIPR1L2 SLC4A5 SMIM31 KCNV1 SLC7A14 CYP3A5 SAG HHLA1 KLHL33
WTIP MTRFR SLFN12L SLC9A4 CSPG4P12 UNC80 DNAL1 CHST6 XKR9 SHISA9 ZNF383 ATXN3 EPPIN PATE4 AF111168.1 ZNF850 TTC34 TMC2 RP11-484L7.2 AL590235.1 FBXO48 ZNF793 CDH8 CACNB4 DNAH9
AC109486.1 RP11-111M22.2 KPNA5 ZNF471 ZNF493 IGFL4 DNAAF4 SLC38A6 REXO1L1P COL28A1 EPS15P1 IGHVII-30-43 TMEM236 FAM241A AC017081.1 AC017081.3 LRRC57 TEX35 CHRNA7 RILPL2 AL136097.1 FAM228B GRAMD4P3 HYKK ZNF8
TMEM182 ZNF891 EPB41L4A BCO2 AC156455.2 ZNF568 EFCAB12 GYG2P1 TCTN1 ZNF674 SLC35E3 ASTN2 RP11-307A17.2 ANKRD36BP2 RASEF RDH16 ROCK1P1 ARHGAP22 CASP10 SCN3B TMEM192 AKR1B15 ZNF774 ERVW-1 SERTAD4BP
C5AR2 TBC1D32 PPIP5K2 MORC4 NEDD4 CLN5 LINC02898 C2orf81 RAD51D ODF2L POU6F2 AC004813.1 HINFP ZC3H11D PGM5P2 ABRAXAS1 CCDC144A MORN3 NPAP1 CCDC90B CT476828.20 HTN3 CACNG8 AC073333.1 CFAP221
PDE10A ZNF225 C1QTNF9 FAM169BP SCRN3 CTD-2311M21.2 HTRA4 AC009060.1 CCDC169 FSIP2 ZNF562 NANOG MAB21L3 LCLAT1 CTCFL SLC27A5 SFTPB TRMT9B CECR7 HELB INTU DRAXIN KCTD19 HYAL4 OR7D2
PACRGL CORIN BLOC1S6 LRRTM4 ZNF70 RP1-274L7.4 SLC14A2 KIAA1328 AGBL1 ZNF19 SPP2 LYRM7 ONECUT3 CT476828.21 CT476828.5 SLC6A20 ZNF765 FRK PIGP FAM153B HHLA2 GEMIN6 ADAM32 CMSS1 TPRXL
ZNF554 EFCAB3 MRPS5 PLCXD1 ZNF829 WDR31 AP4S1 ARL10 LINC00680 ACSM2A TCF23 LDHAL6CP OTOA ATP9B ZNF549 AP002962.1 RP11-47I22.4 ZSCAN30 ZNF556 CYSLTR1 AC009299.4 BORCS8 HERC2P4 NMNAT1 ADCY2
NOS1 MPLKIP MIPOL1 ALG9 RP11-749H20.3 MYOM3 SCLY C12orf60 POLR1HASP SLC26A8 REDIC1 RP11-44F14.1 ANKRD20A19P C8orf34 RNF125 RNFT2 METTL2B CECR2 DYNAP NQO2 GOLGA6L2 KCNE1 PDP2 FYB2 EFCAB11
ASPA ZNF440 GOLGA6L22 APOL4 CHST12 CDH7 AGBL4 SULT1C5P RP11-536C10.3 PGPEP1 ZNF766 IZUMO1 CDC27P3 IQCF3 AC008132.13 DCDC1 TMEM45A RPAP2 FGGY TFPI ZNF713 CATSPER2 ABHD12B FAM106A CABP1

Transcription factor: ZKSCAN3 (zinc finger with KRAB and SCAN domains 3)
